Organism: Caenorhabditis elegans
Source: WormEnrichr library GO Biological Process AutoRIF
Set type: genes linked to the term through PubMed papers that mention both

Genes (27):
vps-33.1, snx-1, vha-12, rme-8, snx-3, mrp-4, rab-5, hmt-1, eff-1, vps-33.2, unc-68, sand-1, rab-7, unc-2, vha-6, vps-35, dyn-1, calf-1, spe-5, unc-36, cav-2, vha-5, hgrs-1, cup-5, lgg-1,
rme-1, vps-11

Gene set: vacuolar transport (GO:0007034)
